ALX3 (ALX homeobox 3)
Homo sapiens, ChEA3 tissue library, cervix

Content: genes co-expressed with the factor in samples of this tissue

Co-expressed genes (300):
PPIEL, SMIM10L2B, PLAC9, STAB2, RP11-96C23.11, TBC1D26, RP11-343C2.9, MIPEPP3, RP11-123K3.4, CDRT15, CSPG4P13, AC213203.1, EDN3, FOXD3, RP11-690I21.3, PFN1P6, PTCHD3P1, RP11-23J9.7, ZNF705EP, RP11-403P17.5, KIF28P, KCNJ10, RP11-343C2.7, CFAP99, KCNK4,
RP11-307N16.6, RP11-141C7.2, ADAM20P1, RP11-508N22.9, FAM86FP, PGBD4P3, FAM90A2P, GCSHP3, PFN1P8, GS1-259H13.13, ERICH6, PFN1P3, CRHBP, SSPOP, RP11-301M17.1, CTD-2313N18.7, REP15, PFN1P4, KRTAP5-2, AP002884.2, TUBA3D, TSPEAR, RP11-402G3.5, DPYS, DEFB109D,
AC131097.4, GPAA1P1, AC016582.2, SPDYE18, AC055876.1, ACSM5, RP11-182J1.14, SCGB2A2, RP11-74M13.5, NTF3, GOLGA8M, ESRRAP2, TTC36, H3-7, RPL23AP51, RP11-522B15.6, GPR79P, RP11-65B7.2, ZNF727, ZNF705A, RP11-266K4.1, RFPL1, RP11-382B18.5, CYP4F24P, AC005779.2,
H3P4, RP3-465N24.5, RP11-369J21.13, GUCY2C, OR5BK1P, ARSL, OR2A1, TRIM26BP, TMEM238L, RP11-404P21.9, CADM3, PNOC, RP11-795F19.5, TRGV1, LINC02881, REG3A, RP5-937E21.8, RAB44, RP11-885B4.2, CTD-2285G11.1, LINC02572, ACSM5P1, CEACAM20, OR5BT1P, CALCB,
RSU1P3, CSPG4P5, PRSS2, RP11-73B2.6, TRBV27, RP11-403I13.9, AC023908.1, DEFB109B, RP13-33H18.1, MRPL42P4, ACSM1, DEFB109A, FXYD6-FXYD2, RNF186, NUS1P2, HMGN2P15, OR52V1P, UGT2A3, PGAM2, IGKJ2, ANTXRLP1, OR7E101P, UBE2Q2P6, TDH, LDC1P,
IDSP1, CTD-2104P17.1, CDX1, MUC22, ACR, PRSS51, RP11-433C9.3, PPP1R2P2, MGAM2, CTC-250P20.2, CTD-2547E10.6, NRXN1, IGKJ1, RP11-322E11.6, PTP4A1P6, RP11-206L10.8, DLGAP2, VPS11, FAM91A3P, ABCB1, AC130709.1, UBE2Q2P11, BMS1P21, INHCAP, FAM3D,
CH17-385C13.2, FAM238A, HCG22, RP1-131F15.2, GLUD1P2, TEX26, RP11-15B24.3, MYCN, AC009120.3, RP11-119J18.1, AC144568.4, CYP2G1P, LMOD1, ADH1A, RAB6C-AS1, RAB40AL, MUC3A, TMC3, RP11-113C12.4, ADH1C, PDE4DIPP4, RP11-81A22.5, MYBPC1, RP11-166N6.3, PARP4P3,
RP11-303G3.6, SIGLEC6, RP11-481L19.3, AC096579.13, PFN1P10, SHISA6, SAA2-SAA4, RFLNA, AC004381.8, MRPL35P3, CDR1, RP11-844P9.2, ZNF512, RP11-741G21.1, CRNN, CLDN34, ANKRD62P1, ITLN2, CFAP47, TRGV2, RFX4, SMIM10L2A, PKHD1L1, WEE2, AC090958.5,
ANKFN1, AL365273.1, KRTDAP, HMGB1P35, ERLEC1P1, SIGLEC17P, TSSK1B, FIGNL2, GPR146, RP11-505K9.4, AC007875.2, IGKJ4, CCDC196, FAM86HP, DSG1, RP11-613H2.1, RP11-236F9.2, GLUD1P6, RP11-231C14.6, SYT14P1, GRIFIN, RP11-574E24.3, RP11-100G15.10, RP11-1036E20.7, PPP1R2P1,
MTTP, RP11-481L19.2, HMGN2P38, CCDC179, AC093724.2, MS4A15, RP13-210D15.4, RNY4P13, RP4-777O23.3, AC010547.9, FXYD2, UBE2Q2P16, CAPN3, PRAC2, TMEM61, RP11-402G3.3, EVX1, IGSF22, IFITM4P, RP4-809F18.1, SMURF2P1, PPP1R2B, PLGLB2, ADAD2, TAS2R12P,
KRT1, NKX6-2, THBS4, ZNF729, TMEM191B, RPL13, RP11-98L12.2, AF011889.5, SLC6A21P, RP11-403I13.4, HMGN2P35, FAM90A12, ACOT6, RIMBP2, YWHAEP7, BP-2171C21.2, RP11-340E6.1, GLUD2, ZP3RP, LAMP5, PAH, FOXS1, RBBP4P2, KRT18P60, DIRC3,
RP13-210D15.9, STRIP1, SNX18P26, ADAMTS19, CD27, DES, ENPP7P2, PDZK1P1, CYP4F25P, NUPR2, RP11-553K23.2, IGHE, FAM187B2P, CTD-2666L21.1, RP11-472I20.5, RP11-506K19.1, RP11-211N8.3, XXBAC-BPG181B23.6, IQUB, OR52H2P, XKR7, LRCOL1, RTL1, RP11-763B22.3, RP11-144C15.1
